Desogestrel
Homo sapiens, Harmonizome dataset CTD Gene-Chemical Interactions

Link: http://ctdbase.org/detail.go?type=chem&acc=D017135
Set type: chemical
Association: gene-chemical associations by manual literature curation
Measurement: association by literature curation

Genes (12):
AKR1C3, CAT, CPB2, CRP, CYP1A2, LDLR, LHB, PGR, PON1, PROC, PROS1, VCAM1
